Organism: Rattus norvegicus
Source: Gene Ontology annotations
Aspect: molecular function
Evidence codes: IBA biological aspect of ancestor; IEA electronic annotation; ISO sequence orthology; ISS sequence or structural similarity

Genes annotated directly (14):
- Hmga2 (high mobility group AT-hook 2): enables, ISS; IEA; ISO
- Neil1 (nei-like DNA glycosylase 1): enables, IEA
- Nthl1 (nth-like DNA glycosylase 1): enables, IEA; IBA; ISO
- Aplf (aprataxin and PNKP like factor): enables, IEA; IBA; ISO
- Apex2l1: enables, IBA; IEA
- Apex1 (apurinic/apyrimidinic endodeoxyribonuclease 1): enables, ISS; IBA; ISO
- Hmga1 (high mobility group AT-hook 1): enables, ISO
- Rps3l1 (ribosomal protein S3 like 1): enables, IEA
- ENSRNOG00000063954: enables, IBA
- Neil3 (nei-like DNA glycosylase 3): enables, IEA; IBA; ISO
- Rps3 (ribosomal protein S3): enables, ISO
- Apex2 (apurinic/apyrimidinic endodeoxyribonuclease 2): enables, IBA; IEA
- Neil2 (nei-like DNA glycosylase 2): enables, IEA
- Tatdn3 (TatD DNase domain containing 3): enables, IEA; ISO

Shown not to apply (1):
- Hmces (5-hydroxymethylcytosine binding, ES cell specific): enables, ISS; ISO

Further genes annotated to more specific terms (5):
- Xrcc5 (X-ray repair cross complementing 5)
- Xrcc6 (X-ray repair cross complementing 6)
- Polb (DNA polymerase beta)
- Ogg1 (8-oxoguanine DNA glycosylase)
- Alkbh1 (alkB homolog 1, histone H2A dioxygenase)

GO term: DNA-(apurinic or apyrimidinic site) endonuclease activity
Catalysis of the cleavage of the C-O-P bond in the AP site created when DNA glycosylase removes a damaged base, involved in the DNA base excision repair pathway (BER).
Identifier: GO:0003906
Synonyms: abasic deoxyendoribonuclease activity; AP deoxyendoribonuclease activity; apurinic deoxyendoribonuclease activity; apurinic/apyrimidinic endodeoxyribonuclease activity; apyrimidinic deoxyendoribonuclease activity; deoxyribonuclease (apurinic or apyrimidinic) activity
Parent terms: is a DNA endonuclease activity
Child terms with annotated genes: class II DNA-(apurinic or apyrimidinic site) endonuclease activity (1); class I DNA-(apurinic or apyrimidinic site) endonuclease activity (11)
